microRNA set: GO0004861 cyclin dependent protein kinase inhibitor activity
Species: Mus musculus
Database: miEAA, miRWalk GO mature

microRNAs (11):
mmu-miR-106b-5p, mmu-miR-181b-5p, mmu-miR-223-3p, mmu-miR-291a-3p, mmu-miR-291b-3p, mmu-miR-294-3p, mmu-miR-295-3p, mmu-miR-302d-3p, mmu-miR-31-5p, mmu-miR-503-5p, mmu-miR-93-5p
